# negative regulation of ubiquitin-dependent protein catabolic process

Organism: Gallus gallus
Source: Gene Ontology annotations
Aspect: biological process
Evidence codes: IBA biological aspect of ancestor; IEA electronic annotation

Any process that stops, prevents, or reduces the frequency, rate or extent of ubiquitin-dependent protein catabolic process.

Genes annotated directly (1):
- WDR20 (WD repeat domain 20): involved in, IBA

Genes annotated directly: involved in, IEA (8):
HIPK2 KAT2B PSEN1 RPL23 RPL5 RPS7 USP14 USP5

Further genes annotated to more specific terms (18):
BAG5 CSNK2A2 DDRGK1 GIPC1 GLTSCR2 HSP90AB1 KAT2A KLHL40 MAP1A N4BP1 OGT PHF20L1 STYX TAF9 TLK2 TTC36 USP38 WAC

Identifier: GO:2000059
Parent terms: is a negative regulation of protein catabolic process; is a regulation of ubiquitin-dependent protein catabolic process
Regulates: negatively regulates ubiquitin-dependent protein catabolic process
Child terms with annotated genes: negative regulation of proteasomal ubiquitin-dependent protein catabolic process (19)
